E2F1 (E2F transcription factor 1)
Homo sapiens, ChEA3 tissue library, lymphatic

Content: genes co-expressed with the factor in samples of this tissue

Co-expressed genes (300):
MYBL2, CENPH, TIMELESS, CHAF1A, POLD1, CHTF18, KHSRP, CYCSP10, LIG1, MCM3, CDT1, SLBP, TRAF4, CDC25A, MCM2, DDX11, TACC3, ZWINT, RP13-685P2.7, DHFR, RCCD1, HDAC1, MCM7, H2AX, RP11-381E24.1,
CENPU, MCM4, MCM5, FANCA, CAD, FANCI, RP11-22B23.1, FAM81A, CHEK1, RP11-22B23.2, ZNF367, RMI2, PRPF19, HLA-DRB9, SPINDOC, MEF2B, BRCA1, LL0XNC01-240C2.1, TONSL, U2AF2, EME1, PAQR4, PFAS, TEDC2, NSD2,
DNMT1, ALYREF, LMNB2, CENPA, PCNA, KIFC1, IL12A, SPDL1, POLQ, TCF19, RRP9, PTBP1, CDCA5, LMNB1, TYMS, CTD-2318O12.1, PLK4, FOXM1, TAAR6, FADS3, PARP1, CCHCR1, ASH2LP1, UBE2S, PKMYT1,
YKT6, DTX1, DSN1, ELL3, RUVBL1, CDC45, SMARCD1, LRRIQ4, ANKRD13B, CYB561A3, BTNL2, C21orf58, TCF3, TCEA1, ATAD3A, RP11-640N20.1, DUSP5P1, RBBP7, RP11-1134I14.6, ATIC, DBF4B, PIF1, PSMD3, HS2ST1, CD79B,
DDIAS, SMARCB1, HROB, CDCA7L, RPL39P36, SPIB, NAPSB, RASGRF1, ADM2, EXO1, CLEC17A, ILF3, RP11-551L14.7, CCNE1, LOC100421166, PARPBP, FCRL3, PSMD2, BNIP3P17, MSGN1, MARCKSL1, NUF2, HOMER2P1, GEN1, ZNF215,
PRAMENP, NUP188, CENPO, EIF5A, CTD-2547E10.5, TRAIP, RP11-478C6.5, RAD54L, DASS-397D15.4, CIP2A, FANCD2, SRMS, RP11-810K23.7, DDX12P, PHF6, IMPDH2, RUMY2, NAT10, GTSE1, ZWILCH, CDCA7, FANCG, CCND1, HNRNPL, IGHV4-34,
HNRNPD, RAVER1, CPXM1, MSH2, SSRP1, WDHD1, INPPL1, AC087350.1, AK4P3, RP11-368J21.4, CH17-232I21.1, CATSPERQ, PPM1G, SHCBP1, RAD51AP1, EIF3B, WDR76, RP11-242D8.3, TRIP13, NT5DC2, LINC03043, POLE, SPAG5, CDK4, SF3A3,
NCAPD2, RP11-677M14.5, ELAVL1, SMG5, GAR1, BUB1B, INCENP, WDR62, WNT10A, GALNT14, NONO, VOPP1, NASP, PI4K2B, RP11-34P13.16, HMGN1, FEN1, RFC4, PAICS, CCNB1, DHX33, PKM, ZGRF1, RP11-421K23.1, RECQL4,
AC114776.1, MCM8, LINC03040, SRRT, LSM14B, RUMY1, BOP1, CCT7, SPMIP7, AC069257.6, RP11-379K17.5, TOPBP1, HNRNPAB, FBXO41, NCAPG2, SCAMP5, KHDRBS1, BNIP3P11, CSK, OMP, NUDT11, TFDP1, RBM38, CDC6, CEP55,
KNTC1, NUDT1, NDC1, CD79A, CBX3, GNB1, BIK, ORC1, CLECL1, ISL2, XRCC3, SNRPA, IGHVII-78-1, DHX37, MAJIN, RP11-566K19.5, CCR10, FZD2, PSD2, CPSF3, RUMY4, GINS2, MCM6, SUMO2P19, UHRF1,
IGLV3-19, ALOX5, SET, TWNK, EIF4H, CTA-714B7.4, PPP1R14B, OR13A1, MCM10, TMSB15A, FCRL2, GTF2IP23, RUMY3, IGKV2OR2-2, WARS1P1, EZH2, GNL2, MRTO4, KIF4A, RRM1, ICAM5, UBQLN4, UCHL1, POU3F1, HMGA1,
DSCC1, RBM10, SCAF1, CTD-2587H24.1, SYK, MIS18A, RPL34P17, IGLJ1, ACTR2, NOC2L, HJURP, CCT6A, CDCA3, DYNC2I2, PABPC1L, NUP85, PPM1J, YBX2, FIGNL1, WDR4, TRBJ2-2P, IPO4, GNG13, HDAC2, HMGB2
